glycine import across plasma membrane
Rattus norvegicus, Gene Ontology annotations

The directed movement of glycine from outside of a cell, across the plasma membrane and into the cytosol.

Identifier: GO:1903804
Synonyms: glycine import into cell
Parent terms: is a glycine transport; is a amino acid import across plasma membrane; is a carboxylic acid transmembrane transport
Aspect: biological process
Evidence codes: IBA biological aspect of ancestor; IDA direct assay; IEA electronic annotation; ISO sequence orthology; ISS sequence or structural similarity

Genes annotated directly (5):
- Slc6a9 (solute carrier family 6 member 9): involved in, IDA PMID:12091465; IBA; IEA; ISO
- Slc6a20b (solute carrier family 6 member 20b): involved in, ISS; IBA; ISO
- Slc6a20a (solute carrier family 6 member 20a): involved in, ISS; IBA; ISO
- Slc6a7 (solute carrier family 6 member 7): involved in, IBA
- Slc6a5 (solute carrier family 6 member 5): involved in, IBA; ISO
